APOL4
Homo sapiens, miEAA, miRTarBase mature

microRNAs (20):
hsa-miR-5583-5p hsa-miR-8059 hsa-miR-513b-5p hsa-miR-548n hsa-miR-4496 hsa-miR-4775 hsa-miR-6754-3p hsa-miR-548az-5p hsa-miR-3912-5p hsa-miR-412-3p hsa-miR-548l hsa-miR-548t-5p hsa-miR-3129-3p hsa-miR-5092 hsa-miR-6837-3p hsa-miR-4260 hsa-miR-340-5p hsa-miR-4471 hsa-miR-3163 hsa-miR-5572
